Organism: Homo sapiens
Source: MSigDB 2026.2.Hs, GO molecular function

Members (46):
- HCRTR1 (hypocretin receptor 1)
- CRHR2 (corticotropin releasing hormone receptor 2)
- SCTR (secretin receptor)
- INSR (insulin receptor)
- INHBA (inhibin subunit beta A)
- MC3R (melanocortin 3 receptor)
- RXFP2 (relaxin family peptide receptor 2)
- PRLR (prolactin receptor)
- GHR (growth hormone receptor)
- HCRTR2 (hypocretin receptor 2)
- CMKLR1 (chemerin chemokine-like receptor 1)
- CRHR1 (corticotropin releasing hormone receptor 1)
- FSHR (follicle stimulating hormone receptor)
- IL23R (interleukin 23 receptor)
- VIPR1 (vasoactive intestinal peptide receptor 1)
- GIPR (gastric inhibitory polypeptide receptor)
- CSF2RA (colony stimulating factor 2 receptor subunit alpha)
- NPR1 (natriuretic peptide receptor 1)
- GHSR (growth hormone secretagogue receptor)
- ECE1 (endothelin converting enzyme 1)
- CMKLR2 (chemerin chemokine-like receptor 2)
- GALR2 (galanin receptor 2)
- IGF1R (insulin like growth factor 1 receptor)
- RAMP1 (receptor activity modifying protein 1)
- EDNRB (endothelin receptor type B)
- CCKBR (cholecystokinin B receptor)
- RAMP2 (receptor activity modifying protein 2)
- NPY4R (neuropeptide Y receptor Y4)
- C2CD2L (C2CD2 like)
- APP (amyloid beta precursor protein)
- CRHBP (corticotropin releasing hormone binding protein)
- GHRHR (growth hormone releasing hormone receptor)
- LEPR (leptin receptor)
- NPR3 (natriuretic peptide receptor 3)
- CALCR (calcitonin receptor)
- PIK3R1 (phosphoinositide-3-kinase regulatory subunit 1)
- PTH1R (parathyroid hormone 1 receptor)
- GALR3 (galanin receptor 3)
- CALCRL (calcitonin receptor like receptor)
- NPR2 (natriuretic peptide receptor 2)
- AVPR1A (arginine vasopressin receptor 1A)
- CCKAR (cholecystokinin A receptor)
- IDE (insulin degrading enzyme)
- SLC40A1 (solute carrier family 40 member 1)
- ACVR1 (activin A receptor type 1)
- GALR1 (galanin receptor 1)

Gene set: GOMF_PEPTIDE_HORMONE_BINDING
peptide hormone binding
Exact source: GO:0017046
